# KDELR2

Organism: Homo sapiens
Source: miEAA, NPInter mature

microRNAs (163):
hsa-miR-1-3p, hsa-miR-100-5p, hsa-miR-103a-2-5p, hsa-miR-107, hsa-miR-1179, hsa-miR-1184, hsa-miR-1193, hsa-miR-1226-3p, hsa-miR-1258, hsa-miR-125b-1-3p, hsa-miR-1265, hsa-miR-127-3p, hsa-miR-129-2-3p, hsa-miR-1304-5p, hsa-miR-130a-3p, hsa-miR-130b-3p, hsa-miR-1323, hsa-miR-1324, hsa-miR-140-3p, hsa-miR-141-3p, hsa-miR-142-3p, hsa-miR-144-3p, hsa-miR-150-3p, hsa-miR-152-3p, hsa-miR-153-3p,
hsa-miR-155-3p, hsa-miR-15b-5p, hsa-miR-16-1-3p, hsa-miR-181a-2-3p, hsa-miR-181a-3p, hsa-miR-181b-5p, hsa-miR-181c-3p, hsa-miR-181d-5p, hsa-miR-183-3p, hsa-miR-186-3p, hsa-miR-1911-3p, hsa-miR-1912-3p, hsa-miR-192-3p, hsa-miR-195-3p, hsa-miR-199a-5p, hsa-miR-199b-5p, hsa-miR-19a-3p, hsa-miR-19b-1-5p, hsa-miR-19b-2-5p, hsa-miR-200a-3p, hsa-miR-200b-3p, hsa-miR-200c-3p, hsa-miR-206, hsa-miR-20a-3p, hsa-miR-20b-3p,
hsa-miR-2113, hsa-miR-219a-5p, hsa-miR-223-3p, hsa-miR-25-3p, hsa-miR-28-3p, hsa-miR-297, hsa-miR-301a-3p, hsa-miR-301b-3p, hsa-miR-3065-3p, hsa-miR-3120-3p, hsa-miR-3121-3p, hsa-miR-3126-3p, hsa-miR-3133, hsa-miR-3139, hsa-miR-3140-3p, hsa-miR-3148, hsa-miR-3163, hsa-miR-3164, hsa-miR-3166, hsa-miR-3167, hsa-miR-3190-5p, hsa-miR-32-3p, hsa-miR-324-3p, hsa-miR-329-3p, hsa-miR-338-3p,
hsa-miR-33a-3p, hsa-miR-33b-3p, hsa-miR-34a-3p, hsa-miR-362-3p, hsa-miR-363-3p, hsa-miR-3666, hsa-miR-367-3p, hsa-miR-369-3p, hsa-miR-374a-3p, hsa-miR-374b-3p, hsa-miR-374c-5p, hsa-miR-409-3p, hsa-miR-410-3p, hsa-miR-421, hsa-miR-424-5p, hsa-miR-425-3p, hsa-miR-4252, hsa-miR-4255, hsa-miR-4262, hsa-miR-4267, hsa-miR-4272, hsa-miR-4282, hsa-miR-4288, hsa-miR-4295, hsa-miR-4307,
hsa-miR-4310, hsa-miR-4311, hsa-miR-4317, hsa-miR-432-3p, hsa-miR-4320, hsa-miR-4325, hsa-miR-4330, hsa-miR-450b-3p, hsa-miR-454-3p, hsa-miR-466, hsa-miR-489-3p, hsa-miR-490-3p, hsa-miR-495-3p, hsa-miR-497-3p, hsa-miR-498-5p, hsa-miR-503-3p, hsa-miR-507, hsa-miR-513a-3p, hsa-miR-518a-3p, hsa-miR-520d-3p, hsa-miR-520f-3p, hsa-miR-520g-3p, hsa-miR-520h, hsa-miR-527, hsa-miR-545-3p,
hsa-miR-548b-3p, hsa-miR-548c-3p, hsa-miR-548g-3p, hsa-miR-548l, hsa-miR-548p, hsa-miR-548u, hsa-miR-550a-3p, hsa-miR-557, hsa-miR-561-3p, hsa-miR-581, hsa-miR-584-5p, hsa-miR-586, hsa-miR-587, hsa-miR-590-3p, hsa-miR-600, hsa-miR-603, hsa-miR-605-5p, hsa-miR-607, hsa-miR-613, hsa-miR-616-3p, hsa-miR-617, hsa-miR-632, hsa-miR-641, hsa-miR-651-5p, hsa-miR-654-3p,
hsa-miR-655-3p, hsa-miR-7-1-3p, hsa-miR-7-2-3p, hsa-miR-708-3p, hsa-miR-744-3p, hsa-miR-758-3p, hsa-miR-767-3p, hsa-miR-802, hsa-miR-873-5p, hsa-miR-889-3p, hsa-miR-92a-1-5p, hsa-miR-92b-3p, hsa-miR-93-3p
